Organism: Arabidopsis thaliana
Source: AGRIS AtRegNet (part 2 of 3)

DAP-seq targets, PMID 27203113, continued:
AT3G04990, AT3G05110, AT3G05155, AT3G05220, AT3G05450, AT3G05525, AT3G05545, AT3G05835, AT3G05905, AT3G05950, AT3G05980, AT3G06070, AT3G06090, AT3G06125, AT3G06130, AT3G06160, AT3G06180, AT3G06210, AT3G06440, AT3G06450, AT3G06530, AT3G06590, AT3G06600, AT3G06640, AT3G06670,
AT3G06760, AT3G07000, AT3G07010, AT3G07270, AT3G07290, AT3G07310, AT3G07340, AT3G07460, AT3G07600, AT3G07730, AT3G07840, AT3G08030, AT3G08930, AT3G08960, AT3G08980, AT3G09000, AT3G09020, AT3G09040, AT3G09085, AT3G09280, AT3G09950, AT3G09960, AT3G09980, AT3G10040, AT3G10180,
AT3G10195, AT3G10460, AT3G10470, AT3G10580, AT3G10595, AT3G10900, AT3G10930, AT3G11110, AT3G11130, AT3G11180, AT3G11230, AT3G11280, AT3G11402, AT3G11560, AT3G11580, AT3G11930, AT3G11964, AT3G11990, AT3G12020, AT3G12170, AT3G12390, AT3G12510, AT3G12710, AT3G12830, AT3G12910,
AT3G12915, AT3G12930, AT3G13130, AT3G13227, AT3G13270, AT3G13277, AT3G13280, AT3G13340, AT3G13480, AT3G13500, AT3G13510, AT3G13560, AT3G13580, AT3G13590, AT3G13610, AT3G13650, AT3G13672, AT3G13686, AT3G13700, AT3G13740, AT3G13770, AT3G13898, AT3G13990, AT3G14067, AT3G14170,
AT3G14200, AT3G14205, AT3G14220, AT3G14280, AT3G14380, AT3G14395, AT3G14431, AT3G14490, AT3G14520, AT3G14560, AT3G14840, AT3G14880, AT3G15040, AT3G15111, AT3G15115, AT3G15140, AT3G15240, AT3G15380, AT3G15480, AT3G15534, AT3G15570, AT3G15610, AT3G15630, AT3G15650, AT3G15690,
AT3G15700, AT3G15750, AT3G15760, AT3G15810, AT3G15940, AT3G15970, AT3G15980, AT3G16070, AT3G16180, AT3G16190, AT3G16280, AT3G16650, AT3G16660, AT3G16670, AT3G16680, AT3G16700, AT3G16780, AT3G16800, AT3G16840, AT3G16850, AT3G17060, AT3G17070, AT3G17090, AT3G17110, AT3G17130,
AT3G17190, AT3G17225, AT3G17340, AT3G17350, AT3G17365, AT3G17430, AT3G17500, AT3G17520, AT3G17580, AT3G17740, AT3G17770, AT3G17830, AT3G17998, AT3G18020, AT3G18170, AT3G18215, AT3G18230, AT3G18300, AT3G18410, AT3G18620, AT3G18777, AT3G18779, AT3G18840, AT3G18860, AT3G18930,
AT3G18940, AT3G18950, AT3G19000, AT3G19010, AT3G19035, AT3G19100, AT3G19200, AT3G19370, AT3G19515, AT3G19540, AT3G19780, AT3G19800, AT3G19850, AT3G19895, AT3G19940, AT3G20010, AT3G20015, AT3G20030, AT3G20150, AT3G20270, AT3G20350, AT3G20380, AT3G20640, AT3G20650, AT3G20800,
AT3G21080, AT3G21100, AT3G21351, AT3G21600, AT3G21710, AT3G21770, AT3G21805, AT3G21900, AT3G21933, AT3G21950, AT3G21960, AT3G21990, AT3G22072, AT3G22133, AT3G22142, AT3G22150, AT3G22160, AT3G22250, AT3G22340, AT3G22415, AT3G22430, AT3G22540, AT3G22600, AT3G22620, AT3G22723,
AT3G22730, AT3G22810, AT3G22870, AT3G22961, AT3G22968, AT3G22970, AT3G23040, AT3G23085, AT3G23090, AT3G23180, AT3G23190, AT3G23270, AT3G23310, AT3G23370, AT3G23550, AT3G23633, AT3G23690, AT3G23750, AT3G23850, AT3G23940, AT3G24100, AT3G24120, AT3G24150, AT3G24180, AT3G24216,
AT3G24240, AT3G24450, AT3G24465, AT3G24480, AT3G24490, AT3G24680, AT3G24690, AT3G24730, AT3G24780, AT3G25210, AT3G25290, AT3G25430, AT3G25495, AT3G25590, AT3G25600, AT3G25610, AT3G25630, AT3G25670, AT3G25680, AT3G25700, AT3G25715, AT3G25720, AT3G26235, AT3G26265, AT3G26440,
AT3G26450, AT3G26460, AT3G26470, AT3G26480, AT3G26486, AT3G26511, AT3G26530, AT3G26539, AT3G26550, AT3G26610, AT3G26860, AT3G26880, AT3G27100, AT3G27180, AT3G27210, AT3G27250, AT3G27390, AT3G27400, AT3G27480, AT3G27510, AT3G27520, AT3G27590, AT3G27640, AT3G27809, AT3G27825,
AT3G27884, AT3G27910, AT3G27970, AT3G28010, AT3G28110, AT3G28140, AT3G28200, AT3G28270, AT3G28330, AT3G28370, AT3G28440, AT3G28480, AT3G28530, AT3G28560, AT3G28690, AT3G28710, AT3G28780, AT3G28790, AT3G28850, AT3G28855, AT3G28915, AT3G28918, AT3G28923, AT3G28925, AT3G28960,
AT3G29010, AT3G29033, AT3G29040, AT3G29050, AT3G29075, AT3G29077, AT3G29110, AT3G29180, AT3G29185, AT3G29220, AT3G29260, AT3G29265, AT3G29340, AT3G29410, AT3G29430, AT3G29515, AT3G29577, AT3G29630, AT3G29634, AT3G29639, AT3G29740, AT3G29764, AT3G29768, AT3G29781, AT3G29830,
AT3G30122, AT3G30170, AT3G30183, AT3G30190, AT3G30211, AT3G30300, AT3G30335, AT3G30360, AT3G30380, AT3G30410, AT3G30570, AT3G30580, AT3G30600, AT3G30705, AT3G30724, AT3G30740, AT3G30755, AT3G30790, AT3G30803, AT3G30845, AT3G30867, AT3G31365, AT3G31367, AT3G31909, AT3G31980,
AT3G31990, AT3G32021, AT3G32023, AT3G32040, AT3G32150, AT3G32164, AT3G32980, AT3G33009, AT3G33055, AT3G33058, AT3G33064, AT3G33115, AT3G33169, AT3G33575, AT3G33595, AT3G39935, AT3G42110, AT3G42200, AT3G42206, AT3G42233, AT3G42255, AT3G42316, AT3G42440, AT3G42460, AT3G42542,
AT3G42570, AT3G42590, AT3G42646, AT3G42700, AT3G42710, AT3G42714, AT3G42786, AT3G42798, AT3G42806, AT3G42830, AT3G42900, AT3G42922, AT3G42924, AT3G43005, AT3G43050, AT3G43070, AT3G43090, AT3G43110, AT3G43128, AT3G43146, AT3G43180, AT3G43330, AT3G43352, AT3G43358, AT3G43359,
AT3G43400, AT3G43442, AT3G43480, AT3G43490, AT3G43520, AT3G43528, AT3G43573, AT3G43590, AT3G43620, AT3G43730, AT3G43826, AT3G43840, AT3G43890, AT3G44080, AT3G44090, AT3G44091, AT3G44245, AT3G44262, AT3G44325, AT3G44450, AT3G44516, AT3G44610, AT3G44718, AT3G44770, AT3G44780,
AT3G44783, AT3G44805, AT3G44810, AT3G44830, AT3G44970, AT3G45030, AT3G45070, AT3G45080, AT3G45110, AT3G45180, AT3G45210, AT3G45243, AT3G45275, AT3G45530, AT3G45577, AT3G45680, AT3G45810, AT3G45840, AT3G45935, AT3G45955, AT3G46260, AT3G46270, AT3G46280, AT3G46350, AT3G46360,
AT3G46370, AT3G46380, AT3G46410, AT3G46470, AT3G46570, AT3G46690, AT3G46700, AT3G46720, AT3G46850, AT3G46911, AT3G46920, AT3G46950, AT3G47030, AT3G47040, AT3G47170, AT3G47190, AT3G47295, AT3G47341, AT3G47400, AT3G47610, AT3G47875, AT3G47965, AT3G47980, AT3G48370, AT3G48380,
AT3G48400, AT3G48460, AT3G48515, AT3G48550, AT3G48745, AT3G48860, AT3G49115, AT3G49130, AT3G49200, AT3G49230, AT3G49270, AT3G49307, AT3G49610, AT3G49630, AT3G49970, AT3G50120, AT3G50140, AT3G50280, AT3G50290, AT3G50337, AT3G50340, AT3G50560, AT3G50610, AT3G50620, AT3G50640,
AT3G50651, AT3G50665, AT3G50674, AT3G50695, AT3G50764, AT3G50800, AT3G50810, AT3G50840, AT3G50990, AT3G51010, AT3G51057, AT3G51070, AT3G51150, AT3G51171, AT3G51190, AT3G51200, AT3G51330, AT3G51360, AT3G51400, AT3G51500, AT3G51620, AT3G51660, AT3G51670, AT3G51940, AT3G51950,
AT3G52302, AT3G52330, AT3G52350, AT3G52360, AT3G52480, AT3G52490, AT3G52530, AT3G52565, AT3G52680, AT3G52920, AT3G53190, AT3G53400, AT3G53402, AT3G53550, AT3G53630, AT3G53680, AT3G53690, AT3G53740, AT3G53820, AT3G53830, AT3G53860, AT3G53890, AT3G53990, AT3G54000, AT3G54070,
AT3G54240, AT3G54400, AT3G54440, AT3G54450, AT3G54530, AT3G54550, AT3G54740, AT3G54800, AT3G54802, AT3G54925, AT3G54980, AT3G55140, AT3G55290, AT3G55420, AT3G55566, AT3G55580, AT3G55665, AT3G55700, AT3G55720, AT3G55940, AT3G56060, AT3G56160, AT3G56280, AT3G56340, AT3G56360,
AT3G56370, AT3G56408, AT3G56480, AT3G56740, AT3G56750, AT3G56760, AT3G56770, AT3G56880, AT3G56930, AT3G57000, AT3G57030, AT3G57060, AT3G57157, AT3G57210, AT3G57400, AT3G57420, AT3G57630, AT3G57730, AT3G57790, AT3G57800, AT3G57900, AT3G57940, AT3G57950, AT3G58000, AT3G58090,
AT3G58140, AT3G58165, AT3G58510, AT3G58640, AT3G58660, AT3G58720, AT3G58730, AT3G58930, AT3G59020, AT3G59170, AT3G59210, AT3G59230, AT3G59240, AT3G59310, AT3G59320, AT3G59570, AT3G59660, AT3G59680, AT3G59710, AT3G59730, AT3G59765, AT3G59850, AT3G59940, AT3G60080, AT3G60320,
AT3G60380, AT3G60490, AT3G60560, AT3G60680, AT3G60690, AT3G60910, AT3G60960, AT3G60972, AT3G61160, AT3G61240, AT3G61270, AT3G61300, AT3G61389, AT3G61420, AT3G61480, AT3G61545, AT3G61690, AT3G61700, AT3G61790, AT3G61826, AT3G61840, AT3G61920, AT3G61980, AT3G62097, AT3G62120,
AT3G62270, AT3G62280, AT3G62400, AT3G62499, AT3G62510, AT3G62570, AT3G62620, AT3G62650, AT3G62820, AT3G62860, AT3G62900, AT3G62960, AT3G62970, AT3G63210, AT3G63233, AT3G63460, AT4G00070, AT4G00225, AT4G00305, AT4G00390, AT4G00700, AT4G00810, AT4G00890, AT4G00910, AT4G00990,
AT4G01140, AT4G01260, AT4G01280, AT4G01290, AT4G01330, AT4G01335, AT4G01410, AT4G01455, AT4G01460, AT4G01516, AT4G01650, AT4G01703, AT4G01730, AT4G01740, AT4G01860, AT4G01890, AT4G01960, AT4G02090, AT4G02110, AT4G02325, AT4G02420, AT4G02620, AT4G02660, AT4G02715, AT4G02740,
AT4G02820, AT4G02830, AT4G02860, AT4G02900, AT4G02920, AT4G02930, AT4G03010, AT4G03285, AT4G03420, AT4G03565, AT4G03566, AT4G03635, AT4G03670, AT4G03695, AT4G03728, AT4G03810, AT4G03816, AT4G03820, AT4G03824, AT4G03825, AT4G03873, AT4G03876, AT4G03913, AT4G03914, AT4G03916,
AT4G03950, AT4G04077, AT4G04130, AT4G04150, AT4G04260, AT4G04316, AT4G04426, AT4G04495, AT4G04525, AT4G04635, AT4G04730, AT4G04745, AT4G04750, AT4G04760, AT4G04957, AT4G04990, AT4G05070, AT4G05073, AT4G05160, AT4G05240, AT4G05475, AT4G05490, AT4G05497, AT4G05585, AT4G05590,
AT4G05632, AT4G06521, AT4G06522, AT4G06525, AT4G06528, AT4G06549, AT4G06572, AT4G06588, AT4G06613, AT4G06619, AT4G06630, AT4G06632, AT4G06637, AT4G06639, AT4G06674, AT4G06688, AT4G06700, AT4G06701, AT4G06742, AT4G06750, AT4G07324, AT4G07390, AT4G07430, AT4G07470, AT4G07510,
AT4G07580, AT4G07583, AT4G07770, AT4G07780, AT4G07786, AT4G07790, AT4G07803, AT4G07917, AT4G07990, AT4G08039, AT4G08090, AT4G08094, AT4G08110, AT4G08134, AT4G08151, AT4G08160, AT4G08200, AT4G08220, AT4G08260, AT4G08264, AT4G08267, AT4G08330, AT4G08336, AT4G08351, AT4G08520,
AT4G08593, AT4G08630, AT4G08650, AT4G08655, AT4G08680, AT4G08720, AT4G08867, AT4G08871, AT4G08872, AT4G08910, AT4G08956, AT4G08960, AT4G08970, AT4G09120, AT4G09130, AT4G09170, AT4G09316, AT4G09565, AT4G09644, AT4G09760, AT4G09880, AT4G09890, AT4G09920, AT4G09930, AT4G09970,
AT4G10010, AT4G10050, AT4G10070, AT4G10210, AT4G10220, AT4G10230, AT4G10290, AT4G10320, AT4G10480, AT4G10550, AT4G10630, AT4G10695, AT4G10910, AT4G10940, AT4G10990, AT4G11020, AT4G11030, AT4G11190, AT4G11211, AT4G11393, AT4G11410, AT4G11500, AT4G11550, AT4G11590, AT4G11745,
AT4G11876, AT4G11950, AT4G12060, AT4G12100, AT4G12260, AT4G12290, AT4G12432, AT4G12500, AT4G12545, AT4G12580, AT4G12640, AT4G12680, AT4G12740, AT4G12870, AT4G12980, AT4G12990, AT4G13215, AT4G13360, AT4G13442, AT4G13490, AT4G13540, AT4G13600, AT4G13620, AT4G14060, AT4G14251,
AT4G14270, AT4G14358, AT4G14380, AT4G14620, AT4G14622, AT4G14650, AT4G14695, AT4G14720, AT4G14746, AT4G14819, AT4G14900, AT4G14970, AT4G15010, AT4G15030, AT4G15053, AT4G15140, AT4G15390, AT4G15460, AT4G15520, AT4G15563, AT4G15590, AT4G15660, AT4G15670, AT4G15690, AT4G15700,
AT4G15750, AT4G15755, AT4G15990, AT4G16060, AT4G16070, AT4G16240, AT4G16270, AT4G16330, AT4G16360, AT4G16380, AT4G16442, AT4G16444, AT4G16450, AT4G16490, AT4G16650, AT4G16670, AT4G16765, AT4G16770, AT4G16810, AT4G16835, AT4G16935, AT4G16980, AT4G17070, AT4G17080, AT4G17280,
AT4G17440, AT4G17453, AT4G17505, AT4G17540, AT4G17585, AT4G17670, AT4G17680, AT4G17700, AT4G17810, AT4G17900, AT4G17960, AT4G17975, AT4G18180, AT4G18205, AT4G18250, AT4G18260, AT4G18282, AT4G18340, AT4G18380, AT4G18570, AT4G18650, AT4G18670, AT4G18850, AT4G18950, AT4G19140,
AT4G19150, AT4G19160, AT4G19220, AT4G19239, AT4G19370, AT4G19780, AT4G19800, AT4G19860, AT4G19970, AT4G19980, AT4G20000, AT4G20030, AT4G20180, AT4G20200, AT4G20250, AT4G20325, AT4G20362, AT4G20470, AT4G20730, AT4G20820, AT4G20840, AT4G21140, AT4G21260, AT4G21437, AT4G21445,
AT4G21520, AT4G21570, AT4G21580, AT4G21630, AT4G21640, AT4G21740, AT4G21895, AT4G21902, AT4G21903, AT4G21910, AT4G21920, AT4G21930, AT4G22066, AT4G22190, AT4G22320, AT4G22485, AT4G22545, AT4G22580, AT4G22592, AT4G22610, AT4G22650, AT4G22730, AT4G22760, AT4G22770, AT4G22800,
AT4G22810, AT4G22870, AT4G23030, AT4G23050, AT4G23090, AT4G23120, AT4G23390, AT4G23432, AT4G23540, AT4G23590, AT4G23740, AT4G23760, AT4G23870, AT4G24140, AT4G24275, AT4G24310, AT4G24350, AT4G24380, AT4G24565, AT4G24790, AT4G24830, AT4G25020, AT4G25160, AT4G25250, AT4G25410,
AT4G25433, AT4G25610, AT4G25620, AT4G25690, AT4G26010, AT4G26190, AT4G26255, AT4G26540, AT4G26650, AT4G26660, AT4G26710, AT4G26870, AT4G26990, AT4G27020, AT4G27090, AT4G27250, AT4G27300, AT4G27340, AT4G27415, AT4G27450, AT4G27595, AT4G27657, AT4G27660, AT4G27700, AT4G28080,
AT4G28330, AT4G28430, AT4G28440, AT4G28703, AT4G28830, AT4G28840, AT4G28890, AT4G28940, AT4G29100, AT4G29103, AT4G29270, AT4G29276, AT4G29310, AT4G29530, AT4G29580, AT4G29640, AT4G29700, AT4G29890, AT4G29905, AT4G29930, AT4G29960, AT4G30010, AT4G30020, AT4G30030, AT4G30150,
AT4G30170, AT4G30180, AT4G30230, AT4G30240, AT4G30250, AT4G30350, AT4G30370, AT4G30410, AT4G30450, AT4G30600, AT4G30690, AT4G30770, AT4G31070, AT4G31080, AT4G31320, AT4G31330, AT4G31351, AT4G31470, AT4G31510, AT4G31810, AT4G31860, AT4G31875, AT4G31930, AT4G31960, AT4G32000,
AT4G32020, AT4G32090, AT4G32160, AT4G32295, AT4G32340, AT4G32375, AT4G32378, AT4G32460, AT4G32475, AT4G32510, AT4G32560, AT4G32670, AT4G32700, AT4G32750, AT4G32765, AT4G32800, AT4G32920, AT4G32950, AT4G32970, AT4G33070, AT4G33160, AT4G33355, AT4G33660, AT4G33730, AT4G33865,
AT4G33905, AT4G33960, AT4G33980, AT4G34170, AT4G34220, AT4G34320, AT4G34380, AT4G34415, AT4G34480, AT4G34588, AT4G34600, AT4G34670, AT4G34760, AT4G34770, AT4G34790, AT4G34800, AT4G34960, AT4G35070, AT4G35130, AT4G35140, AT4G35220, AT4G35240, AT4G35270, AT4G35380, AT4G35400,
AT4G35410, AT4G35670, AT4G35690, AT4G35710, AT4G35785, AT4G35850, AT4G35905, AT4G36170, AT4G36210, AT4G36230, AT4G36245, AT4G36268, AT4G36370, AT4G36460, AT4G36520, AT4G36530, AT4G36580, AT4G36600, AT4G36750, AT4G36860, AT4G36960, AT4G36970, AT4G36980, AT4G36988, AT4G37080,
AT4G37235, AT4G37240, AT4G37280, AT4G37290, AT4G37380, AT4G37510, AT4G37520, AT4G37570, AT4G37660, AT4G37700, AT4G37705, AT4G37850, AT4G37950, AT4G38215, AT4G38350, AT4G38540, AT4G38660, AT4G38690, AT4G38860, AT4G39040, AT4G39060, AT4G39270, AT4G39345, AT4G39361, AT4G39404,
AT4G39420, AT4G39600, AT4G39700, AT4G39720, AT4G39760, AT4G39795, AT4G39810, AT4G39840, AT5G01075, AT5G01170, AT5G01200, AT5G01210, AT5G01215, AT5G01250, AT5G01260, AT5G01300, AT5G01320, AT5G01365, AT5G01390, AT5G01660, AT5G01750, AT5G01760, AT5G01881, AT5G02220, AT5G02230,
AT5G02330, AT5G02350, AT5G02420, AT5G02460, AT5G02480, AT5G02540, AT5G02580, AT5G02615, AT5G02650, AT5G02690, AT5G02860, AT5G02890, AT5G03010, AT5G03110, AT5G03140, AT5G03220, AT5G03310, AT5G03345, AT5G03435, AT5G03500, AT5G03510, AT5G03545, AT5G03550, AT5G03660, AT5G03668,
AT5G03700, AT5G03830, AT5G04020, AT5G04090, AT5G04120, AT5G04310, AT5G04386, AT5G04440, AT5G04760, AT5G04780, AT5G04910, AT5G04960, AT5G05020, AT5G05130, AT5G05140, AT5G05230, AT5G05657, AT5G05750, AT5G05790, AT5G05890, AT5G06120, AT5G06125, AT5G06280, AT5G06380, AT5G06400,
AT5G06520, AT5G06750, AT5G06770, AT5G06800, AT5G07150, AT5G07152, AT5G07225, AT5G07322, AT5G07420, AT5G07571, AT5G07580, AT5G07650, AT5G07685, AT5G07730, AT5G07770, AT5G07800, AT5G07810, AT5G07860, AT5G07940, AT5G07970, AT5G08010, AT5G08075, AT5G08180, AT5G08220, AT5G08390,
AT5G08510, AT5G08520, AT5G08570, AT5G08580, AT5G08630, AT5G08650, AT5G09430, AT5G09460, AT5G09461, AT5G09462, AT5G09463, AT5G09620, AT5G09850, AT5G09960, AT5G09975, AT5G10020, AT5G10110, AT5G10190, AT5G10340, AT5G10504, AT5G10540, AT5G10560, AT5G10590, AT5G10730, AT5G10770,
AT5G10780, AT5G10890, AT5G10920, AT5G10946, AT5G10950, AT5G10960, AT5G10990, AT5G11000, AT5G11010, AT5G11242, AT5G11475, AT5G11550, AT5G11830, AT5G11940, AT5G12010, AT5G12060, AT5G12070, AT5G12220, AT5G12240, AT5G12323, AT5G12360, AT5G12880, AT5G12920, AT5G12950, AT5G12980,
AT5G13070, AT5G13230, AT5G13250, AT5G13260, AT5G13400, AT5G13500, AT5G13548, AT5G13560, AT5G13610, AT5G13760, AT5G13980, AT5G14230, AT5G14350, AT5G14360, AT5G14460, AT5G14510, AT5G14700, AT5G14710, AT5G14850, AT5G14920, AT5G14940, AT5G15010, AT5G15120, AT5G15140, AT5G15200,
AT5G15240, AT5G15260, AT5G15265, AT5G15570, AT5G15750, AT5G15990, AT5G15995, AT5G16030, AT5G16090, AT5G16110, AT5G16200, AT5G16220, AT5G16470, AT5G16590, AT5G16610, AT5G16640, AT5G16730, AT5G16900, AT5G17040, AT5G17090, AT5G17140, AT5G17160, AT5G17190, AT5G17200, AT5G17340,
AT5G17500, AT5G17560, AT5G17610, AT5G17630, AT5G17650, AT5G17700, AT5G17740, AT5G17795, AT5G17820, AT5G17830, AT5G17840, AT5G17900, AT5G18130, AT5G18230, AT5G18260, AT5G18460, AT5G18490, AT5G18900, AT5G18940, AT5G18980, AT5G19015, AT5G19030, AT5G19050, AT5G19090, AT5G19110,
AT5G19170, AT5G19250, AT5G19257, AT5G19350, AT5G19580, AT5G19590, AT5G19740, AT5G19875, AT5G19970, AT5G20030, AT5G20110, AT5G20165, AT5G20181, AT5G20660, AT5G20670, AT5G20700, AT5G20736, AT5G20740, AT5G20750, AT5G20840, AT5G20860, AT5G20870, AT5G20885, AT5G20970, AT5G21020,
AT5G21080, AT5G21100, AT5G21110, AT5G21535, AT5G21950, AT5G22080, AT5G22090, AT5G22100, AT5G22310, AT5G22315, AT5G22390, AT5G22430, AT5G22460, AT5G22560, AT5G22580, AT5G22780, AT5G22810, AT5G22860, AT5G22870, AT5G22960, AT5G22990, AT5G23155, AT5G23400, AT5G23430, AT5G23665,
AT5G23690, AT5G23700, AT5G23710, AT5G23870, AT5G23900, AT5G24010, AT5G24155, AT5G24180, AT5G24220, AT5G24230, AT5G24260, AT5G24320, AT5G24570, AT5G24600, AT5G24610, AT5G24650, AT5G24690, AT5G24735, AT5G24740, AT5G24760, AT5G24840, AT5G24879, AT5G24915, AT5G24940, AT5G25170,
AT5G25240, AT5G25270, AT5G25280, AT5G25290, AT5G25340, AT5G25360, AT5G25410, AT5G25440, AT5G25500, AT5G25530, AT5G25625, AT5G25640, AT5G25820, AT5G25930, AT5G26020, AT5G26220, AT5G26260, AT5G26300, AT5G26582, AT5G26590, AT5G26620, AT5G26970, AT5G27330, AT5G27340, AT5G27345,
AT5G27370, AT5G27395, AT5G27400, AT5G27530, AT5G27606, AT5G27771, AT5G27810, AT5G27845, AT5G27895, AT5G27930, AT5G27970, AT5G28000, AT5G28010, AT5G28040, AT5G28050, AT5G28056, AT5G28065, AT5G28076, AT5G28150, AT5G28180, AT5G28190, AT5G28200, AT5G28235, AT5G28240, AT5G28250,
AT5G28253, AT5G28260, AT5G28262, AT5G28285, AT5G28287, AT5G28300, AT5G28400, AT5G28405, AT5G28465, AT5G28469, AT5G28487, AT5G28524, AT5G28525, AT5G28535, AT5G28550, AT5G28560, AT5G28600, AT5G28610, AT5G28620, AT5G28622, AT5G28623, AT5G28642, AT5G28660, AT5G28671, AT5G28673,
AT5G28698, AT5G28720, AT5G28765, AT5G28785, AT5G28824, AT5G28885, AT5G28897, AT5G28916, AT5G28920, AT5G28927, AT5G28930, AT5G28996, AT5G29020, AT5G29029, AT5G29031, AT5G29629, AT5G30420, AT5G30628, AT5G31355, AT5G31637, AT5G31804, AT5G32440, AT5G32540, AT5G32569, AT5G32598,
AT5G32690, AT5G32800, AT5G33070, AT5G33150, AT5G33175, AT5G33250, AT5G33253, AT5G33260, AT5G33310, AT5G33370, AT5G33387, AT5G33404, AT5G33415, AT5G33420, AT5G33715, AT5G34560, AT5G34790, AT5G34810, AT5G34840, AT5G34848, AT5G34849, AT5G34880, AT5G34920, AT5G35023, AT5G35073,
AT5G35160, AT5G35200, AT5G35340, AT5G35370, AT5G35416, AT5G35425, AT5G35575, AT5G35580, AT5G35603, AT5G35605, AT5G35607, AT5G35732, AT5G35736, AT5G35800, AT5G35802, AT5G35860, AT5G35915, AT5G35926, AT5G35945, AT5G36010, AT5G36015, AT5G36130, AT5G36223, AT5G36226, AT5G36270,
AT5G36293, AT5G36297, AT5G37017, AT5G37330, AT5G37442, AT5G37460, AT5G37474, AT5G37478, AT5G37530, AT5G37570, AT5G37610, AT5G37620, AT5G37750, AT5G37790, AT5G37860, AT5G37870, AT5G37880, AT5G37950, AT5G37980, AT5G37990, AT5G38000, AT5G38030, AT5G38040, AT5G38050, AT5G38060,
AT5G38100, AT5G38130, AT5G38200, AT5G38220, AT5G38240, AT5G38383, AT5G38500, AT5G38700, AT5G38760, AT5G38790, AT5G38895, AT5G38920, AT5G38975, AT5G38980, AT5G39090, AT5G39110, AT5G39245, AT5G39473, AT5G39480, AT5G39490, AT5G39540, AT5G39630, AT5G40110, AT5G40270, AT5G40310,
AT5G40320, AT5G40605, AT5G40690, AT5G40720, AT5G40790, AT5G40810, AT5G40900, AT5G41050, AT5G41100, AT5G41109, AT5G41180, AT5G41280, AT5G41310, AT5G41380, AT5G41401, AT5G41420, AT5G41630, AT5G41660, AT5G41670, AT5G41720, AT5G41774, AT5G42203, AT5G42210, AT5G42280, AT5G42320

Transcription factor: HB21 (AT2G18550)
